Organism: Caenorhabditis elegans
Source: WormEnrichr library GO Molecular Function AutoRIF Predicted zscore
Set type: genes predicted for the term from their co-expression with genes already linked to it

Genes (200):
act-2, ani-1, aptf-3, asb-1, athp-1, B0205.1, B0205.9, C08F8.3, C18F10.7, C50B6.3, capg-1, cbd-1, ccep-97, ccr-4, cct-5, cdc-25.1, cdc-48.1, cdc-5L, cdk-1, cdk-2, cdt-2, ced-3, ced-9, ceh-49, cey-2,
cgh-1, chin-1, chk-1, cpb-3, cyb-1, cye-1, cyk-4, cyp-31A2, D1044.6, D2030.8, dcap-1, ddx-17, dnsn-1, dpl-1, drp-1, dscc-1, dsh-2, duo-1, duo-3, ect-2, efl-1, egc-2, egg-1, egg-2, egg-3,
ergo-1, F33E11.3, F41G3.6, F54E12.2, F56F11.4, fcp-1, fem-2, fsn-1, fzy-1, gfat-2, gla-3, gld-1, gld-3, gld-4, glel-1, glh-3, gln-6, gon-14, gsox-1, gtf-2H2C, H04D03.2, haps-1, hat-1, hcf-1, hcp-1,
hex-3, him-1, him-17, hira-1, hpo-40, hrde-1, hrpf-2, hrpk-1, hsr-9, icp-1, ife-3, ifet-1, ima-1, imb-2, imb-3, isw-1, K12D12.5, kin-4, kle-2, let-711, lex-1, lin-54, lin-65, lotr-1, mat-1,
math-33, mcm-10, mcm-2, mcm-3, mcm-4, mcm-7, meg-1, meg-2, meg-3, mex-1, mex-5, mip-2, mre-11, msh-2, msh-6, nasp-2, nefr-1, nemp-1, nmy-2, npp-10, npp-14, npp-19, npp-3, npp-5, npp-7,
npp-8, npp-9, ntl-2.2, orc-4, orc-5, pcn-1, pgap-1, pig-1, plk-1, pola-1, pold-1, pole-1, prmt-9, prp-19, pup-2, rad-51, rae-1, ran-1, ran-2, rcor-1, rga-3, rha-1, rif-1.1, rme-2, rnr-1,
rpb-3, rpn-1, rpn-2, rsd-6, samp-1, scc-1, secs-1, sep-1, skp-1, snpc-4, snr-4, spd-5, spt-16, sumv-1, sun-1, sup-17, sur-6, swsn-6, T07C4.3, T19H12.2, T26A8.4, tba-1, tba-2, tbcd-1, teg-4,
tim-1, top-2, tost-1, trcs-2, uba-2, ulp-2, unc-59, usip-1, usp-4, vbh-1, wago-1, wdr-5.3, wee-1.3, xpo-1, xpo-2, Y57A10A.31, Y65A5A.2, Y77E11A.7, zen-4, zipt-2.4, ZK1127.3, ztf-20, zwl-1, zyg-12, zyg-9

Set: ubiquitin-like protein ligase activity (GO:0061659)
